Organism: Schizosaccharomyces pombe
Source: PomBase single-locus phenotype annotations

Genes whose perturbation gives this phenotype (7):
- bgs1 (primary septum and spore wall linear 1,3-beta-glucan synthase catalytic subunit Bgs1): cps1-12 (unknown, Not assayed or wild type, Enzyme assay data) PMID:15470240
- pck2 (protein kinase C Pck2): pck2+ (wild_type, Overexpression, Enzyme assay data) PMID:10504305
- pmr1 (P-type calcium transport ATPase Pmr1): pmr1delta (deletion, Enzyme assay data) PMID:15470240; cps5-138 (partial_amino_acid_deletion, Not assayed or wild type, Enzyme assay data) PMID:15470240
- rgf1 (RhoGEF family guanine nucleotide exchange factor Rgf1): rgf1+ (wild_type, Overexpression, Substance quantification) PMID:16421249
- rgf2 (RhoGEF for Rho1 Rgf2): rgf2+ (wild_type, Overexpression, microscopy) PMID:19189958
- rgf3 (RhoGEF for Rho1, Rgf3): rgf3+ (wild_type, Overexpression, microscopy) PMID:15546915
- rho1 (Rho family GTPase Rho1): rho1+ (wild_type, Overexpression, Enzyme assay data) PMID:9372443; rho1-D121A (amino_acid_mutation, Overexpression, Enzyme assay data) PMID:9372443; rho1-G15V,C199R (amino_acid_mutation, Overexpression, Enzyme assay data) PMID:9781874; 3 more

Further genes annotated to more specific terms (1):
bgs4

Phenotype: increased 1,3-beta-D-glucan synthase activity
A molecular function phenotype in which the observed rate of 1,3-beta-D-glucan synthase activity is increased.
Identifier: FYPO:0001968
Parent terms: is a increased catalytic activity; is a abnormal 1,3-beta-D-glucan synthase activity
Child terms with annotated genes: increased 1,3-beta-D-glucan synthase activity during growth on papulacandin B (1); increased 1,3-beta-D-glucan synthase activity during growth on aculeacin A (1)
